Organism: Saccharomyces cerevisiae S288C
Source: Alliance of Genome Resources disease annotations
Evidence codes: IEA electronic annotation

Associated genes (1):
- HST2 (histone deacetylase HST2): marker via orthology, IEA based on Sirt2 (Rno)

Disease: intermittent claudication
A symptom complex characterized by pain and weakness in SKELETAL MUSCLE group associated with exercise, such as leg pain and weakness brought on by walking. Such muscle limpness disappears after a brief rest and is often relates to arterial STENOSIS; muscle ISCHEMIA; and accumulation of LACTATE.
Identifier: DOID:3669
Synonyms: Charcot's syndrome; intermittent vascular claudication
Parent terms: is a arteriosclerosis; is a Signs and Symptoms
